vesicle scission
Gallus gallus, Gene Ontology annotations

The membrane scission process that is the final step in the formation of a vesicle, leading to separation from its parent membrane. Vesicle scission involves the constriction of a neck-forming protein complex, consisting e.g. of dynamin, around the budded membrane, leading to vesicle closure during its separation from the parent membrane.

Identifier: GO:0099050
Parent terms: is a membrane fission
Aspect: biological process
Evidence codes: IEA electronic annotation

Genes annotated directly (1):
- DNM1 (dynamin 1): involved in, IEA
